Relations of Homo sapiens XIRP2 in curated interaction databases, through Pathway Commons

XIRP2 interacts with ACTA1 (BioGRID) [PMID 15454575]; ATE1 (BioGRID) [PMID 33961781]; BAG3 (BioGRID) [PMID 33961781]; CIAO1 (BioGRID) [PMID 37689310]; CRY1 (IntAct) [PMID 23133559]; DIS3 (BioGRID) [PMID 33961781]; DYSF (IntAct/BioGRID) [PMID 23414517]; FLNC (BioGRID) [PMID 23115302]; FOXO1 (BioGRID) [PMID 36964488]; H1-4 (IntAct/BioGRID) [PMID 30021884]; H1-5 (IntAct/BioGRID) [PMID 30021884]; H2BC9 (IntAct/BioGRID) [PMID 30021884]; HECW2 (BioGRID) [PMID 33961781]; INSIG2 (BioGRID) [PMID 32322062]; LATS1 (BioGRID) [PMID 35941108]; LRRK2 (IntAct/BioGRID) [PMID 24510904]; NEB (BioGRID) [PMID 23985323]; NEBL (BioGRID) [PMID 23985323]; NEDD4L (BioGRID) [PMID 33961781]; NSMAF (IntAct/BioGRID) [PMID 20562859]; PCNA (IntAct) [PMID 26030842]; PDE3A (BioGRID) [PMID 33961781]; PNPT1 (IntAct/BioGRID) [PMID 30021884]; RAD21 (BioGRID) [PMID 22145905]; RPL23AP64 (BioGRID) [PMID 33961781].
XIRP2 interacts with TTK (BioGRID) [PMID 33961781]; VASP (IntAct/BioGRID) [PMID 35044719]; ZRANB1 (BioGRID) [PMID 35944360].